Organism: Danio rerio
Source: FishEnrichr library GO Molecular Function 2018
Set type: genes annotated to a Gene Ontology molecular function

Genes (15):
- hoxb5b (homeobox B5b)
- hoxb5a (homeobox B5a)
- hoxc5a (homeobox C5a)
- hoxc6b (homeobox C6b)
- bach2a (BACH transcriptional regulator 2a)
- yy1b (YY1 transcription factor b)
- hoxc6a (homeobox C6a)
- nfybb (nuclear transcription factor Y, beta b)
- hoxb6b (homeobox B6b)
- hoxb6a (homeobox B6a)
- yy1a (YY1 transcription factor a)
- bach2b (BACH transcriptional regulator 2b)
- hoxa5a (homeobox A5a)
- nfyba (nuclear transcription factor Y, beta a)
- hoxb7a (homeobox B7a)

Gene set: RNA polymerase II distal enhancer sequence-specific DNA binding (GO:0000980)
